primary coenzyme Q10 deficiency 8
Xenopus laevis, Alliance of Genome Resources disease annotations

A primary coenzyme Q10 deficiency that has material basis in an autosomal recessive mutation of the COQ7 gene on chromosome 16p12.3.

Identifier: DOID:0070245
Synonyms: coenzyme Q10 deficiency-8; COQ10D8
Parent terms: is a coenzyme Q10 deficiency disease
Evidence codes: IEA electronic annotation

Associated genes (1):
- coq7.L (coenzyme Q7 homolog, ubiquinone L homeolog): implicated via orthology, IEA based on COQ7 (Hsa)
